Transcription factor: FOXP3 (forkhead box P3)
Species: Homo sapiens
Database: ChEA3 tissue library, other lower GI
Content: genes co-expressed with the factor in samples of this tissue

Co-expressed genes (300):
LTC4S, RP11-318A15.7, GALP, MESP1, ISCA2P1, USP29, SSC4D, RP11-655M14.4, EBP, FOXA2, TLE6, GAPDHP28, NRBF2P4, SUPT20HL1, AC015688.3, ZNF513, HMGB1P29, MTND4P29, EXOC5P1, TRIM75, RD3, HOXB1, RP11-758N13.3, DDX11L5, MTCO1P2,
LL0XNC01-131B10.2, RP11-609L3.1, MTND1P22, KRT8P37, RPS18P1, RP11-460N20.4, LRRC10, SRCIN1, MTND6P4, LA16C-306E5.1, MTND6P22, ARMCX7P, USP9YP4, GAPDHP58, RP11-578F21.3, RP11-628J14.1, SCGB1D1, ZNF843, MTND2P12, RP11-352E6.2, FREY1, RP11-34P13.15, IFT27, BOLA2P1, LIN7B,
GRK7, GPR4, CFAP157, IL10, PRR29, GMPPA, SLC35G6, RP11-190G13.4, CTD-2515H24.1, RP11-251G23.2, IFI27L1, OCEL1, FLAD1, PSMD8P1, TMEM14DP, RPS7P9, OR5G3, SRARP, XXYAC-YRM2136_A.2, SLC27A5, ARL6IP1P3, TAL2, IGHV5-78, ABC7-42391500H16.4, RPSAP33,
GARIN6, AQP7P4, PORCN, RP11-788M5.3, TAF10, ASPSCR1, POLRMTP1, DCXR, GGTLC1, RP11-665C16.9, MZF1, RPL7P23, OR7A17, AC145212.2, AC079248.1, CTD-2318O12.1, RPL34P6, HSPD1P16, ZNF747, GPR132, DSG1, CITED4, RP4-559A3.7, RP4-633I8.3, CABP7,
RP11-1217F2.1, XAB2, C22orf15, MEIOSIN, ZNF750, BCAP31, HAMP, RPL26P35, GPR143, AL645728.1, TVP23CP1, AMT, MRPS15, RP11-288G3.3, CH507-42P11.1, AUP1, RP11-459A10.1, RP11-133K1.1, C8orf82, RNASET2, RP11-478B9.2, EFNA4, WASH3P, GUCY2D, SCGB1D4,
LSM12, COX17, RPL5P35, CASQ1, SOWAHD, ZFPL1, CCNO, DYNC1I2P1, RP11-467H10.1, NPDC1, CIMIP2A, SMDT1, ZNF672, KRT18P40, CDK2AP2, CCDC38, RP11-701I24.1, ECI1, TUSC2, MRPS26, CHIAP2, PMPCA, CCDC157, CTD-2063L20.1, PAFAH1B3,
NHERF2, SPINT3, TMED3, CCND3P2, OR5G5P, ORM2, PROSER3, RPL31P15, RP5-1119A7.11, KIF22, RASIP1, ATPAF2, NTSR2, AC002398.9, RP4-597N16.1, HMGN3, SOX18, RP4-775C13.1, AC026271.5, UBE2MP1, PFDN2, RP11-104C4.6, RP3-454G6.2, DCST2, RP11-467I20.5,
PCBD1, NPIPB7, COPE, BEX5, CHADL, SLC25A15P2, MACROD1, DPCD, MTCYBP22, TECR, MUC20P1, TXNDC17, NSMCE2, CCT7P2, RP11-397E7.1, SMIM22, NUDT14, RPL5P5, TP73, CEMP1, NDUFB9, TELO2, LYPLA2P3, AC087163.2, LENG9,
EXTL1, YIPF2, TMEM141, GPER1, HSP90B2P, ARFGAP2, UQCRQ, DBNDD1, NAGK, AC009963.5, TMCO4, CCL5, RPS3AP29, FAM133B, RP11-779O18.2, MCRIP2, AURKAIP1, AC005086.2, MAFIP, TBCC, MTCO3P22, RP1-228H13.2, MYL6B, TM7SF2, DCAF15,
KXD1, FASTKD4, WDR83, ADA2, STPG1, NPM1P33, PSMG3, DTX2, NKPD1, POU3F1, GCAT, STEAP3, CFHR1, IER2, MAPK11, ID3, ATP5IF1, EDF1, NDUFAB1, GIPC1, NEIL1, SLC25A5P2, KRT8P15, OR1D4, COX6A1,
ATP5MF, C5orf52, TUBB4BP2, OBP2B, SCAMP4, AC254788.1, RP11-159H22.1, NUDT17, U2AF1L4, MRPL41, AC145212.1, NDUFA3, PACRG, UQCR10, RP11-447L10.1, MORF4, CRIP2, FAM234A, ARL4D, MSRB2, RHPN1, ZDHHC8BP, AP5S1, ANTKMT, ZBED2,
AC006014.7, THAP7, RUVBL2, TUBB4B, BSCL2, MRPS17, DNAAF8, SYNE4, RPS4XP14, OCIAD2, ANKRD13C-DT, PTRHD1, ID1, RPL36AL, MCRS1, ATP6V0B, GAPDHP66, AC066692.3, NAA10, MVB12A, DND1P1, PHPT1, GLI4, DBNL, CHAF1A
